# PRKCI (protein kinase C iota)

Organism: Homo sapiens
Source: KEA3, ARCHS4.coexp library
Content: genes co-expressed with the kinase across public RNA-seq samples

Co-expressed genes (300):
IGF2BP3 CRIPTO IPO7 DSCC1 SLC16A1 CSE1L USP9X UBA2 MAL2 MSH6 TRIM71 NASP L1TD1 LMNB1 PTPN14 TMPO DEK ZMYM4 IARS1 CNOT12 JPT2 KIF11 AFDN PLS3 DARS2
GPR176 ABHD12B SLC7A3 PKP4 GDI2 CDH3 LARP1 EIF3E NCKAP1 CEBPZ CTNNA1 PARP1 LGR4 PABPC1 LMAN1 PTBP3 MSH2 TJP1 GINS1 SELENOI PAICS GSK3B TWF1 HNRNPAB TERF1
MYH10 TCEA1 PIP5K1A DPPA4 CBX3 NUP205 USO1 EIF4B KDM5B DHX9 TNPO1 FUBP3 CCDC6 NUFIP2 SMARCC1 CNMD HDGF PSIP1 ZFP42 SENP6 LAMC1 CCT4 ZNF664 MAPK6 ITGB1
RBM12 MYO1B MLEC YES1 AZIN1 JADE3 XPOT UGP2 C13orf42 CAMSAP2 LSM14A CD2AP NPM1 ITGAV ASCC3 PAWR EIF4G1 CYP2S1 CTNNB1 SIX4 FLNB HUWE1 PTPN11 PLEKHA8 ESRP1
HSD17B4 OLA1 TOMM20 NUCKS1 CLTC WWC2 PHC1 CD24 ICMT DSG2 GTF2I SET DNMT3B YBX1 GMPS UBE2K ANLN NRAS ITGA6 AHCTF1 SLC38A1 CDC25A CLDN6 GALNT7 SLC38A2
ARL5B CCNG1 LARP4 HMGB3 UTP20 EPHA1 PODXL QSER1 PPP1CC KDM1A RAD21 HNRNPA1 NSD1 HDLBP ENAH LRP6 CHML LAPTM4B HNRNPU SEPTIN10 NUCLEOLIN ZSCAN10 LRRN1 SFPQ SYNCRIP
ACLY GRHL2 CCT5 NET1 LRPPRC TARS1 RCN1 PIK3C2A NONO ACSL3 ANOS1 CLIC4 EIF4G2 KTN1 KPNB1 ARHGAP11A GARS1 RBM27 BPNT2 RAD23B CCNA2 SERBP1 HSP90AB1 RACGAP1 MDN1
IARS2 RYK SSRP1 MYOF DESI2 ADAMTS19 RRAS2 USP44 ACACA TM9SF3 TEAD2 HEATR1 RAI14 NAP1L1 PRKDC PANK3 FKBP4 LIN28B ERMP1 SEPHS1 HNRNPA2B1 GNPNAT1 PTGES3 HMGA1 HHLA1
KIF5B DLGAP5 BUB1B FXR1 TPX2 HSPD1 SLC25A24 LMNB2 FEM1B ADAM9 UBR5 TEAD1 TENT5B IGF2BP1 KPNA4 WWC1 CDC6 ANKRD50 CDH1 NCAPG2 FZD7 SMC4 UBFD1 SALL2 POLR3G
IPO5 NUDT21 ADGRL2 CCT6A CANX CEP55 ANAPC1 G3BP1 SUPT16H CECR2 SRSF1 DOCK1 SPIN1 CBX1 HSP90B1 CSNK2A1 PTPN13 VCL NAA50 OPA1 LARS1 CAPRIN1 ARFGEF1 LIN28A WDHD1
NARS1 RCC2 PTPRF AHCY CTNND1 SSB NDC1 EPRS1 PTPRK KCTD3 GULP1 GFPT1 DDX21 GTF2A1 RPRD1A HMMR GPC4 HSPA9 ECPAS FZD6 CAND1 VRTN WASL ETF1 EIF3A
GTF3C4 XRCC5 LRRK1 SLK SEMA6A ECT2 MIB1 MED14 CSDE1 LYPLA1 DEPDC1 ZDHHC20 XPO1 FRAS1 DAG1 NLN DDB1 G3BP2 SINHCAF CNOT1 PCDH1 U2SURP CKAP5 NLGN4X BUB1
